# pointed chin

Organism: Homo sapiens
Source: Harmonizome dataset HPO Gene-Disease Associations
Set type: phenotype
Association: gene-phenotype associations by mapping disease genes to disease phenotypes
Measurement: association by data aggregation

A marked tapering of the lower face to the chin. (Human Phenotype Ontology, HP_0000307)

Genes (40):
- POC1A (POC1 centriolar protein A)
- PRDM16 (PR/SET domain 16)
- MAN1B1 (mannosidase alpha class 1B member 1)
- FLNA (filamin A)
- LIMK1 (LIM domain kinase 1)
- CRKL (CRK like proto-oncogene, adaptor protein)
- MEIS2 (Meis homeobox 2)
- NSD1 (nuclear receptor binding SET domain protein 1)
- GTF2I (general transcription factor IIi)
- KIFBP (kinesin family binding protein)
- ACTG1 (actin gamma 1)
- TBC1D7 (TBC1 domain family member 7)
- BAZ1B (bromodomain adjacent to zinc finger domain 1B)
- KCNAB2 (potassium voltage-gated channel subfamily A regulatory beta subunit 2)
- DNM1L (dynamin 1L)
- ELN (elastin)
- HDAC8 (histone deacetylase 8)
- CHRNG (cholinergic receptor nicotinic gamma subunit)
- MAPK1 (mitogen-activated protein kinase 1)
- ZEB2 (zinc finger E-box binding homeobox 2)
- FGF3 (fibroblast growth factor 3)
- KIF11 (kinesin family member 11)
- OBSL1 (obscurin like cytoskeletal adaptor 1)
- SHANK3 (SH3 and multiple ankyrin repeat domains 3)
- BCR (BCR activator of RhoGEF and GTPase)
- CCDC8 (coiled-coil domain containing 8 subunit of 3M complex)
- RFC2 (replication factor C subunit 2)
- CLIP2 (CAP-Gly domain containing linker protein 2)
- PORCN (porcupine O-acyltransferase)
- GTF2IRD1 (GTF2I repeat domain containing 1)
- SKI (SKI proto-oncogene)
- CUL7 (cullin 7)
- AP4E1 (adaptor related protein complex 4 subunit epsilon 1)
- ANKRD11 (ankyrin repeat domain 11)
- TUBGCP6 (tubulin gamma complex component 6)
- HRAS (HRas proto-oncogene, GTPase)
- GABRD (gamma-aminobutyric acid type A receptor subunit delta)
- ACTB (actin beta)
- TBL2 (transducin beta like 2)
- CAMTA1 (calmodulin binding transcription activator 1)

Link: http://compbio.charite.de/hpoweb/showterm?id=HP:0000307
